# mating response: decreased

Organism: Candida albicans SC5314
Source: Candida Genome Database phenotype annotations

The interaction between organisms leading to mating.

Genes whose perturbation gives this phenotype (7):
- PEP12 (SNAP receptor): null, homozygous diploid, classical genetics, on both GlcNAc and glucose media PMID:40083411
- PEP7 (Pep7p): null, homozygous diploid, classical genetics, on both GlcNAc and glucose media PMID:40083411
- STE2 (alpha-factor pheromone receptor): null, homozygous diploid, classical genetics, the third cytoplasmic loop (IC3) is critical for the response to α pheromone by opaque a cells PMID:21998194
- STE3 (Ste3p): null, homozygous diploid, classical genetics PMID:22158989
- VPS21 (Rab family GTPase): null, homozygous diploid, classical genetics, on both GlcNAc and glucose media PMID:40083411
- VPS3: null, homozygous diploid, classical genetics, on both GlcNAc and glucose media PMID:40083411
- VPS9: null, homozygous diploid, classical genetics, on both GlcNAc and glucose media PMID:40083411
